# positive regulation of endosome organization

Organism: Drosophila melanogaster
Source: Gene Ontology annotations
Aspect: biological process
Evidence codes: IMP mutant phenotype

Any process that activates or increases the frequency, rate or extent of endosome organization.

Genes annotated directly (1):
- hemo (hemotin): involved in, IMP PMID:27015288

Further genes annotated to more specific terms (1):
- l(2)gd1 (lethal (2) giant discs 1)

Identifier: GO:1904980
Synonyms: positive regulation of endosome organisation; up regulation of endosome organisation; up regulation of endosome organization; up-regulation of endosome organisation; up-regulation of endosome organization; upregulation of endosome organisation
Parent terms: is a positive regulation of organelle organization; is a regulation of endosome organization
Regulates: positively regulates endosome organization
Child terms with annotated genes: positive regulation of intralumenal vesicle formation (1)
